Ellis-Van Creveld syndrome
Xenopus tropicalis, Alliance of Genome Resources disease annotations

A syndrome characterized by short limbs, short ribs, postaxial polydactyly, dysplastic nails and teeth, and in many patients congenital cardiac defects that has material basis in homozygous or compound heterozygous mutation in either the EVC or EVC2 gene on chromosome 4p16.2.

Identifier: DOID:12714
Synonyms: Chondroectodermal Dysplasia; chondroectodermal dysplasias; Ellis-Van Creveld dysplasia; EVC; mesoectodermal dysplasia; mesoectodermal dysplasias
Parent terms: is a autosomal recessive disease; is a ectodermal dysplasia; is a osteochondrodysplasia
Child terms with annotated genes: asphyxiating thoracic dystrophy 1 (1)
Evidence codes: IEA electronic annotation

Associated genes (3):
- wdr35 (WD repeat domain 35): implicated via orthology, IEA based on WDR35 (Hsa)
- evc2 (Ellis van Creveld syndrome 2): implicated via orthology, IEA based on EVC2 (Hsa); IEA based on EVC2 (Hsa), Evc2 (Mmu)
- evc (EvC ciliary complex subunit 1): implicated via orthology, IEA based on EVC (Hsa), Evc (Mmu)

Further genes annotated to more specific terms (1):
ift140
